microRNA set: NEU3
Species: Homo sapiens
Database: miEAA, NPInter mature

microRNAs (4):
hsa-miR-136-3p, hsa-miR-1229-3p, hsa-miR-615-3p, hsa-miR-649
